# glycerol-3-phosphate transmembrane transporter activity

Organism: Mus musculus
Source: Gene Ontology annotations
Aspect: molecular function
Evidence codes: ISA sequence alignment

Enables the transfer of glycerol-3-phosphate from one side of a membrane to the other. Glycerol-3-phosphate is a phosphoric monoester of glycerol.

Genes annotated directly (1):
- Slc37a2 (solute carrier family 37 (glycerol-3-phosphate transporter), member 2): enables, ISA PMID:11112347

Identifier: GO:0015169
Parent terms: is a organophosphate ester transmembrane transporter activity; is a carbohydrate derivative transmembrane transporter activity
